Organism: Homo sapiens
Source: Harmonizome dataset Klijn et al., Nat. Biotechnol., 2015 Cell Line Gene CNV Profiles
Set type: cell line
Association: gene-cell line associations by copy number variation of gene across cell lines
Measurement: copy number variation by microarray

High copy number (1638):
GPD1L, CMTM7, CMTM8, CMTM6, DYNC1LI1, CRTAP, SUSD5, CNOT10, KIF5B, TMPPE, GLB1, SP6, SCRN2, LRRC46, MRPL10, OSBPL7, SLC4A7, NEK10, OSBPL10-AS1, EOMES, TRIM71, YPLR6490, OSBPL10, STT3B, ZNF860,
GADL1, TBX21, SP2, LOC100506325, PNPO, PRR15L, CDK5RAP3, MIR152, COPZ2, CREM, MIR3611, CCR4, CMC1, RYBP, RBMS3, AZI2, LINC00693, LOC100652807, TGFBR2, GPR158-AS1, UBP1, FBXL2, ACTR3BP5, ZCWPW2, CUL2,
PDCD6IP, SHQ1, NRG1-IT3, CLASP2, GXYLT2, EBLN2, PPP4R2, ADAM9, KIAA1586, NRP1, GPR158, ZNF717, MIR4273, PDZRN3, CNTN3, GPR27, PROK2, KRT17, CUBN, RSU1, KRT16, KRT42P, KRT14, KRT19, KRT15,
KRT13, EIF1, KRT32, LINC00974, KRT9, KLHL10, NT5C3B, LOC100289455, LOC100499489, FKBP10, LINC00877, HTRA4, FOXP1, LINC00870, LMOD3, EIF4E3, FOXP1-IT1, KRT35, PIP4K2A, MIR1284, LOC100129055, ZNF37A, ZNF33A, ZNF25, KRT31,
LOC100505782, KRT37, HAP1, KRT38, TMEM236, KRT36, KRT34, LOC100653049, GAST, KRTAP17-1, KRTAP16-1, KRT33B, KRT33A, ADAM32, ARL6IP5, LOC100130992, COMMD3-BMI1, BMI1, COMMD3, ST8SIA6-AS1, ARMC3, EBLN1, NRG1, P3H4, SPAG6,
ST8SIA6, SVIL2P, GAD2, PTF1A, MALRD1, MSRB2, VIM-AS1, VIM, MIR511, MRC1, STAM, MIR1915, MIR1915HG, NEBL, SLC39A12, VWDE, MTRNR2L7, PARD3, PTER, JUP, SLC39A12-AS1, ZNF248, DNAJC1, ZNF33BP1, LOC100507445,
LYZL2, MIR3136, UBA3, TMF1, KRTAP9-6, KRTAP9-7, FAM238B, FAM238A, TM2D2, MYO3A, FRMD4B, C1QL3, SKIDA1, TRDMT1, GJD4, FZD8, MIR4683, APBB1IP, PLXDC2, FAM238C, HACD1, LRRC37A6P, MASTL, ACBD5, YME1L1,
ANKRD26, CACNB2, SEPTIN7P9, LYZL1, MLLT10, CCNY, ANKRD30A, MIR604, LINC00838, OTUD1, PDSS1, ABI1, LOC100130964, HSD17B7P2, C10orf67, MIR1254-2, ARL5B, NSUN6, ZEB1, LOC100505502, ZEB1-AS1, JCAD, KRTAP9-8, KRTAP9-9, KRTAP9-3,
KRTAP9-4, MIR5089, KRTAP9-1, KRTAP9-2, KRTAP4-1, RNU6-15P, KRTAP4-2, KRTAP4-3, KRTAP4-5, KRTAP4-4, KRTAP4-6, ADAM18, KPNB1, TMEM106B, LINC00999, SVIL, ZDHHC20, MAP3K8, RAB18, MITF, ALG5, EFCAB13, PTCHD3, KRT39, ZNF438,
MRPL45P2, KRTAP4-12, NPEPPS, LOC100507663, RPRML, SUPT20H, EXOSC8, CCDC7, MIR4675, MTPAP, CDC27, GOLGA2P6, MPP7, CBX1, TBKBP1, MYL4, BAMBI, NEBL-AS1, ITGB1, ARHGAP12, MIR938, PTCHD3P1, WAC, ITGB3, LINC00837,
PARD3-DT, KIAA1217, MIR603, PRINS, ARHGAP21, WAC-AS1, RNF122, NFE2L1, ODAD2, SNX11, MKX, SNORD13, WNT9B, THNSL1, MRPL57, TTI2, MAK16, DUSP26, POFUT3, SKA3, PRTFDC1, EPN3, SAP18, MIPEPP3, CSNK1A1L,
ENKUR, UNC5D, MIR1203, EPC1, LINC00539, SNX8, NUDT1, LINC00547, ZFAND2A, MRM2, KRT40, GPR146, POSTN, TFAMP1, SPATA20, SKAP1, PSMG3, PSMG3-AS1, SMAD9, CACNA1G-AS1, PLEKHA2, MIR10A, HOXB4, HOXB5, HOXB3,
EIF3B, NME1, CYP2W1, NME1-NME2, KCNU1, ITGA3, LOC401296, NME2, ANKRD40, ANKRD40CL, LUC7L3, HOXB-AS3, SAMD14, PDK2, LOC284080, HOXB1, HOXB2, HOXB6, MIR339, ABCC3, MICALL2, HOXB7, HOXB8, HOXB9, MIR196A1,
ZNF652, MAD1L1, MBTD1, PHOSPHO1, GNGT2, ABI3, FLJ40194, COBLL1, CACNA1G, GIP, IGF2BP1, IQCE, LOC440446, UTP18, UNCX, SNF8, UBE2Z, ZNF74, SCARF2, LOC100507420, ATP5MC1, B4GALNT2, AMZ1, ROBO2, GNA12,
HOXB13, MIR3185, PRAC2, TRPC4, CALCOCO2, RAB11FIP1, BRF2, PRAC1, LOC100507403, ADGRA2, ERLIN2, LOC728024, PLPBP, TTLL6, GOT1L1, ZNF703, TACC1, DCLK1, ADRB3, CHST12, CARD11, KLHL22, RNF5P1, FRY, FGFR1,
EIF4EBP1, TTYH3, LINC03042, ASH2L, LETM2, LSM1, LCORL, GLOD4, STAR, DBIL5P, NCAPG, DDHD2, PLPP5, BAG4, PITPNA, FRG2C, BRAT1, LOC285299, GEMIN4, SBSPON, NSD3, FLJ20518, DUX5, DUX3, TSG1,
ADAM5, CTBP1-DT, LFNG, LOC100130872, MYO1C, PITPNA-AS1, MIR4648, FAM184B, LOC100133461, LINC00960, MRM3, MAEA, PLCD3, TLCD3A, THSD7A, CTBP1, CTBP1-AS, MIR378D1, INPP5K, DCAF16, ROBO1, MED28, MIR4275, USP17L30, LOC100288392,
USP17L21, USP17L28, USP17L22, USP17L20, LOC650293, USP17L5, USP17L29, USP17L26, USP17L27, USP17L24, USP17L25, HMX1, USP17L19, USP17L17, USP17L15, USP17L13, USP17L12, USP17L11, USP17L10, USP17L18, FAM90A26, USP17L9P, USP17L6P, INSYN2A, LDB2,
AFAP1-AS1, EPHA7, IFI6, CRMP1, LAP3, C4orf50, SLIT2-IT1, LINC01085, ZBED11, FGFBP1, BST1, CD38, FBXL5, CROCC, ENTPD1-AS1, OPALIN, AFAP1, FGFBP2, TADA2B, TAPT1-AS1, GRPEL1, LOC391636, TIMM22, TBC1D14, CYP26C1,
PTPRU, TCTN3, SLIT2, WFS1, CC2D2A, MIR3923, UVSSA, PNLIPRP3, RAB28, DRD5, NKX3-2, LINC01097, LINC01096, RPL13AP5, ENTPD1, TLL2, CCNJ, MIR3157, ZNF518A, JAKMIP1, LCOR, CC2D2B, RCC1, SNORA73B, TAPT1,
DNTT, SLC2A9, RGS12, HSP90AB2P, LOC100505912, COX7B2, PIK3AP1, LOC100129931, ACOX3, CFAP184, RILP, PLSCR3, CLRN2, EVC, QDPR, LOC285484, PRPF8, PROM1, HGFAC, SLC34A2, PPP2R2C, MECR, MIR607, GABRG1, TMED11P,
FLJ35816, SPON2, CPZ, WSCD1, SLC43A2, GRID1, ADGRA3, LRPAP1, WDR1, VPS53, FGR, CPEB2, GBA3, SGTA, TRMT44, EXOC6, SRSF4, BLNK, DOK7, SNORA73A, LATS2, SCARF1, DOCK1, GRID1-AS1, GAK,
SNHG3, STAU2, CYP26A1, CPEB2-DT, GRIK2, UBE2W, ADRA2C, THOP1, TNK1, TMEM200B, SLC39A3, EVC2, MIR2113, PSAPL1, GPR78, KCNIP4, LOC100130876, TMEM175, TM9SF3, RNF212, LY96, LINC00955, MIR2467, LOC100128563, MIR548I2,
MIR3138, MIR218-1, LOC389199, TRNAU1AP, MIR4269, NXN, ATRNL1, LIAT1, MSANTD1, LOC728392, MMS22L, HTT, ELOC, AHDC1, TMEM70, BOD1L1, SMIM20, RAB42, SEL1L3, SNORD99, SNORA61, SNHG12, SNORA16A, SNORA44, ZNF518B,
FAM86EP, CCDC149, MIR5091, TBC1D19, STIM2, ZNF718, CRK, MIR324, NOP14-AS1, DGKQ, CELA3B, STAU2-AS1, CHST15, MAN1C1, PHF23, DVL2, LINC01587, HDAC4, MIR1324, CLDN7, ELP5, CTDNEP1, GABARAP, ACADVL, SORCS2,
ARRB2, DLG4, RAB11FIP2, TCERG1L, NOP14, GABRA2, CLNK, ALDH18A1, KIAA0232, EPB41, ZNF595, SLC75A1, DHX15, MIR573, AIPL1, DIRAS1, MIR4798, MIR4643, SEC31B, CASC2, STK32B, MIR4274, RTN4RL1, ABLIM2, CPLX1,
GRK4, ZNF876P, PNLIP, DPH1, MIR95, SLC2A4, NDUFB8, LOC100129917, HTT-AS, SOD3, ASCC3, ZNF732, PIGG, MIR3183, TMPRSS9, MIR571, KCNIP4-IT1, C1QTNF7, PDE6B, IDUA, SLC26A1, FGFRL1, GABRA4, ATCAY, CCKAR,
PCGF3, TEX46, STX18-AS1, ABCA11P, WNT8B, TIMM13, OPN4, ATP5ME, MYL5, FLJ36777, ZNF141, MYBBP1A, MIR3115, LUZP1, OR6B2, KDM1A, MIR4419A, ASGR1, SLC49A3, MGC16025, ANKFY1, HTR1D, HIF1AN, SORBS1, ZNF721,
GPS2, MIR637, DAPK3, RAP1GAP2, MIR572, PABPC1P2, NMRK2, PELP1, PPARGC1A, HTRA3, LINC00339, CHEK2P2, GBE1, ZFR2, HECTD2-AS1, CCDC172, WAPL, LOC100505498, CACTIN, LMNB2, SEPSECS-DT, NEURL4, EIF5A, MANEA, OPRD1,
CDC42, ADD1, YBX2, NSD2, FAM204A, SERPINF2, PCDH7, STX18, PKD2L1, IKZF5, GIPC3, TBXA2R, R3HCC1L, HMG20B, LGI2, CACTIN-AS1, CYP2C18, CRIPAK, OVCA2, DOT1L, LOC93622, SPNS2, C10orf88, PSTK, NSG1,
ANAPC4, DPYSL4, WNT4, PLK5, PITHD1, SCD, LOC100507054, CFAP99, MIR378C, EEF2, SNORD37, TAF12, FAM24A, CELA3A, SH3TC1, ZBTB49, SEPSECS, KLHL32, HECTD2, PI4K2B, LINC02027, MAP2K2, TLCD2, CPEB3, DCDC2B,
EIF3I, IQCC, TMEM234, APC2, DAZAP1, RPS15, PIP5K1C, LOC339166, FAM24B-CUZD1, CUZD1, FAM24B, YTHDF2, FAM53A, OLMALINC, PCSK4, REEP6, ADAMTSL5, C19orf25, KIF11, CYTL1, LOC652119, DUX1, OR1D5, GPR26, ARAP2,
RBPJ, TXLNA, LYAR, RPA1, AP3D1, CDC40, LOC399815, PLD2, GAMT, NLRP1, WASF1, IZUMO4, TBC1D32, ACVR2A, FAM193A, HELLS, LDB3, RPL11, GALE, LYPLA2, SLIT1-AS1, SPPL2B, ELOA-AS1, ELOA, SLC52A1,
RNGTT, MIR346, CCDC28B, TMEM128, TNIP2, ACADSB, LETM1, MAN2B2, SRR, ORC4, WDR81, MIR22HG, MIR22, CIRBP, CIRBP-AS1, RPH3AL, CYB5D2, PACRGL, SCARNA22, SGSM2, MXD4, MIR4800, HAUS3, ATP5F1D, MIDN,
ABR, SLC30A9, LOC284009, ZFYVE28, WNT3, DCAF4L1, PIMREG, MNT, CBARP, IDE, KIAA0753, FZR1, SERPINF1, MIR212, STK11, MIR132, HIC1, MFSD12, OTOP1, CYP2C19, ATP13A2, BLOC1S2, PLEKHJ1, MIR1227, BEND4,
TEKTIP1, NDUFS7, MFAP2, HMGCL, MUM1, EFNA2, CHUK, OR6B3, PRR21, LINC01141, ZCCHC4, MBD5, FAM174C, ESPNP, SH3BP2, ZNF554, CFAP46, KCTD8, FUCA1, ZNF555, ACAP1, PDLIM1, INPP5A, RNF4, ENO4,
PNLIPRP1, RNU11, PIAS4, TEX41, MATK, PITPNM3, UFL1, FFAR4, GMEB1, FUT9, LINC00867, GABRB1, SORCS3, MTMR9LP, RBP4, FRG2B, HS3ST1, FAM167B, FHL5, LOC100506388, ZBTB7A, ATP2A3, COPS9, MOB3A, OR1G1,
SHTN1, OR3A4P, ATP8A1, TMEM33, TXNDC17, HHEX, MARK2P9, LSM7, MEX3D, PCGF5, MED16, KIF1C, METTL16, MSX1, TBC1D12, CWF19L1, SNORA12, DERL2, TRPV3, SNORD91B, SNORD91A, TSR1, MIS12, UBE2G1, OR1D2,
ARHGAP19, MARCHF5, NOC3L, SEC63, ACSM6, CYP2C9, ARHGAP19-SLIT1, SLIT1, NELFA, MIR943, DMBT1L1, LINC01168, MIR4253, METTL24, MRFAP1, OTOS, SMTNL2, PADI2, PGM2, GRXCR1, RAX2, SHISA3, NKX6-2, YWHAE, OR3A1,
MIR4440, TLE2, MIR4441, PDE6C, OR3A3, MIR5688, OR1E1, MBD3, TUBB4A, HSPA12A, N4BP2, LOC344967, MIR4296, UQCR11, CLEC10A, ZNF556, ZZEF1, LOC100128568, POLN, FBXO39, MED31, ASPNAT, CTBP2, FOXO3, APBA3,
NHLRC2, DENND10, SDHB, AFG1L, KCTD11, TMEM95, TRPV1, FAM231B, JAKMIP3, TJP3, ALOX15P1, MIR4520-1, MIR4520-2, PWWP2B, PSMB6, DHX33, PEAK3, C17orf100, LOC100288728, DOHH, DEFB131A, MLLT1, STK32C, C1QBP, NANOS1,
CEP55, OR3A2, MGMT, SMYD4, MST1P2, RNU1-3, FAM231A, PLCE1, HNRNPR, CADM2, FAM229A, LOC401040, BUB3, ERLIN1, SBNO2, MINK1, TCF3, LCK, MIR4297, JSRP1, AMH, MIR4321, SF3A2, R3HDM4, GNPDA2,
CROCCP2, GUF1, PHOX2B, VWA5B1, ARID3A, MRPL54, P2RX1, EIF3A, DENND1C, LOC100130950, SCIMP, YIPF7, HDAC1, MARCKSL1, SHPK, AMD1, MYOF, SNX3, LOC441167, SMG6, ID3, GGT6, SLC13A5, TLE6, TACC2,
LOC100129831, LINGO3, RANBP3, DCLRE1A, ANKRD30BP2, ZNF594, CPXM2, E2F2, NBPF1, PDS5A, LOC387720, FOXI2, LDB1, LOC100506827, UBE3A, SLF2, XAF1, KPNA6, NICOL1, ZNF77, HPSE2, GFRA1, LOC440570, SNORD115-41, SNORD115-40,
SPMIP5, SNORA19, OR1A2, GADD45B, NECAP2, MMS19, ZDHHC16, PGAM1, RFX2, RPP30, TMEM273, HTR7, BNIP3, ADGRA1, PPRC1, MDS2, CYP2C8, ZNF57, PGCKA1, MED11, LINC02870, ANKRD6, QTMAN, PCGF6, LYRM2,
NOLC1, MRFAP1L1, BLOC1S4, S100P, TSSK3, DTHD1, CREB3L3, RELL1, ASGR2, MAP3K7, PAX2, OR1A1, TEKT1, LOXL4, PNLIPRP2, MST1L, FAM231C, RNU1-4, HMX2, CROCCP3, POU3F2, KCNK18, CRB3, SLC25A23, ENO3,
INCA1, CAMTA2, PFN1, SPAG7, PTPN18, OR1D4, RPF2, CXCL16, SFXN4, RABEP1, EXOSC1, BTBD2, ZEB2, MKNK2, EBF3, HACE1, ALOX15, KISS1R, DDO, SNORD115-42, FGFR3, FBXL4, USP6, SORCS3-AS1, UBTD1,
CRTAC1, LIN28B-AS1, IMP4, VMA22, ZNF436, LIN28B, SLC18A2, INA, CLUH, LIMCH1, KIF20B, TAF5, CPN1, MDN1, POPDC1, POPDC3, BACC1, BCL6B, MIR497, MIR195, RNASEK-C17orf49, MIR497HG, POPDC1-AS1, SLC60A2, TBC1D1,
RGS10, FRAT2, FRAT1, MIR1253, CACUL1, ZFP3, NR2E1, LOC400743, ZNF232, ZMYND15, RPEL1, OR1E2, LRIT2, LRIT1, SNORD115-39, NEB, BTRC, LOC100508631, CDK19, GTF3C6, SCML4, ARL5A, RNASEK, GSTM2P1, SH2D5,
GRK5, CSNK1G2, PLCE1-AS1, FRA10AC1, ARHGAP15, STAMBPL1, ACTA2, SLC35G1, STK25, SLC16A10, BTAF1, SESN1, CEP57L1, ADAM2, ANKRD1, RBM47, NCLN, PRDX3, LINC00971, KIF5C, GPR6, CASP8AP2, FAM170B-AS1, SPNS3, GPR148,
SLBP, GPX4, FAM170B, MIR3675, PTPRE, TMEM129, SLC25A11, EMX2OS, ZNF436-AS1, RNU1-1, HMX3, TWNK, LZTS2, PDZD8, SH2D3A, MIR1255B1, NUP88, TLE5, SPATA22, RPAIN, MRPL43, GLRX3, TRARG1, SPATA21, MIR1307,
C17orf107, CHRNE, RNF167, NDUFAF4, SNORD115-47, SNORD115-48, CYB5R4, KIF17, GPR63, GP1BA, MIR3940, KHSRP, SLC25A41, NUDT9P1, SLC16A11, GTF2F1, LOC390877, RIPPLY2, RRP12, SNORD109B, MIR609, PTTG2, ACER1, ARMH3, MIR663B,
FSD1, TMIGD2, ATP5MK, GSTO1, GOLGA7B, MIR4802, KYNU, CFD, ELANE, SNORD115-43, BMPR1A, LOC284632, PDCD4, SLC22A16, LINC00865, ARMC2, KLF16, FGFBP3, TMEM39B, CFAP43, GAL3ST2, POLR2E, GNG7, ARHGAP45, LOC100130856,
CAPS, ASPA, HCRTR1, MIR4482, SIRT6, S1PR4, PEF1, MICU2, GLTPD2, PSPN, CEP162, CORIN, PAFAH1B1, ALKBH7, SZRD1, SMIM24, NT5C2, ABCA7, COMMD8, ASAP3, SIM1, LRRC27, ASB18, ORC3, RHOH,
TCF7L2, CTNS, GBX2, TRAF3IP2-AS1, AK9, ALOX12P2, VMO1, DNMBP-AS1, BBIP1, FAS-AS1, FAS, NWD2, SNORD115-44, PTBP1, MIR5585, STAP2, KNDC1, VAX1, LOC100287632, FUT5, HPS6, GJA10, PTP4A2, EMX2, ELOVL3,
PITX3, WDR11-DT, SHD, CLPP, DNMBP, DRC11, COX15, LOC100506713, SHOC2, WDR18, POTEJ, FAR2P3, CFC1, CYP4F30P, FLJ37201, VSTM4, FIG4, CDHR1, OAT, RARS2, GHITM, CELF5, TCEA3, HPS1, PRSS40A,
LOC100506908, MIR4685, MIR4680, ANKRD2, C10orf62, REV3L, SEC23IP, LOC100506276, WDR11, P2RX5, NKAIN2, AKIRIN2, MIR3663, AMER3, ASB1, GOLGA7B-DT, TACC3, SNORD115-36, SNORD115-37, SNORD115-38, MIR608, BORCS7-ASMT, BHLHA9, COQ3, TMEM51,
IFIT5, AS3MT, SEMA4G, APBA2, SNORD115-35, MIR548E, CPLANE2, PYROXD2, KHDRBS1, PIPSL, FBXO42, ACKR3, CCDC186, RPL13AP6, RRAGD, IFIT3, IFIT1B, LINC01107, TRIP10, LOC100506255, MCM9, SFR1, FLJ43879, ALOX12, ZFYVE27,
CCSER2, POTEI, FAR2P2, LOC646743, CYP4F62P, CFC1B, LIPK, MIR2110, TDRD1, ANKRD22, ANKRD24, ASF1A, TINAGL1, ENTPD7, CUTC, BACH2, ABHD17A, CWH43, SLC16A13, RIF1, LINC01164, GPR108, LIPF, OSTM1-AS1, MIR4745,
NPS, FAM184A, AZU1, PDCD11, NKX1-2, CCDC162P, C10orf143, MIR3187, PLPPR3, TINCR, GPAM, CNNM2, IFIT1, PPIL6, MIR4294, BORCS7, GNA11, FAM168B, MMRN2, KDM4B, CD164, KLF3-AS1, KCNB2, PRTN3, ATP10D,
POLL, ZRANB3, USP45, ZBTB24, APBB2, AGAP4, NSUN7, TM4SF5, MIR4679-1, MIR4679-2, PLEKHB2, UGGT1, ADRA2A, R3HDM1, SAFB2, MIR1287, RGR, PDSS2, SOBP, GBF1, ACSBG2, YARS1, NHSL3, SLK, FNDC5,
THAP4, CSNK1G2-AS1, DPCD, MIR3158-1, MIR3158-2, RND3, SNORD115-45, LGI1, OGA, ACTR1A, MIR4464, TNFSF9, CLRN3, PANK1, MCMBP, OCA2, NDUFA11, SFXN3, PDZD7, EMC6, TAX1BP3, PDCD4-AS1, PTEN, ARL6IP6, GABRR2,
CNNM1, TNFAIP6, CACNB4, GSTO2, FAXC, ADAM8, PREP, MARCKS, MROCKI, NRG3, ARHGEF4, CCNC, VAV1, RFC1, VTI1A, TSTD3P, SNCG, ADIRF, ADIRF-AS1, DUS3L, CAMK2N1, MIR4682, TNKS2, SNORD115-33, SNORD115-34,
SNORD115-32, MIR4773-2, MIR4773-1, REXO1, ZAR1, LYPD6B, MIR202, LHPP, EPC2, FBXW4, LOC100288123, ZRANB1, P2RX5-TAX1BP3, MIR548B, NPM3, FGF8, PNISR, MIR1909, LINC00858, FRYL, CYP17A1, STN1, LBX1, LOC143188, KLF3,
FUT6, TWIST2, HOGA1, EBI3, FGFR2, SNORD115-30, SNORD115-31, INPP5F, MRAP2, PRPF40A, LOC100287387, SLC25A28, TMEM156, ATG4B, NFXL1, CNGA1, TUBGCP2, UBE2J1, C10orf95, C10orf95-AS1, CUEDC2, PSD, FBXL15, MIR146B, MPND,
NFKB2, LIPJ, ABCC2, PPP1R3C, SAFB, MUL1, SLC68A1, SMPD2, OSTM1, RNU1-2, UCHL1, RBM20, ADAT3

Set: NCI-H2452
disease: mesothelioma (Cell Line Ontology, CLO_0008077)
